Structure: EMS
Species: Caenorhabditis elegans
Database: Alliance of Genome Resources curated wild-type expression
Description: embryonic cell
Identifier: WBbt:0006876
Parent terms: is a somatic blastomere

Genes expressed here (33):
- apx-1 (Anterior pharynx in excess protein 1;Delta-like protein;EGF-like domain-containing protein): (Nematoda Life Stage, RNA in situ) PMID:8674418; (Nematoda Life Stage, immunohistochemistry) PMID:8674418
- cyb-3 (G2/mitotic-specific cyclin-B3): (2-cell embryo Ce, immunohistochemistry) PMID:32550359; (4-cell embryo Ce, immunohistochemistry) PMID:32550359
- ftt-2 (14-3-3 domain-containing protein;14-3-3-like protein 2): (Nematoda Life Stage, RNA in situ) PMID:9171285
- gld-1 (Female germline-specific tumor suppressor gld-1): (Nematoda Life Stage, RNA in situ) PMID:8948583; (Nematoda Life Stage, immunohistochemistry) PMID:8948583
- gpa-16 (Guanine nucleotide-binding protein alpha-16 subunit): (Nematoda Life Stage, RNA in situ) PMID:12702662; (4-cell embryo Ce, immunohistochemistry) PMID:16162648
- inx-3 (Innexin-3): (Nematoda Life Stage, immunohistochemistry) PMID:12679112
- klp-16 (Kinesin motor domain-containing protein): (Nematoda Life Stage, RNA in situ) PMID:10722848
- med-1 (GATA-type domain-containing protein): (Nematoda Life Stage, in situ reporter) PMID:11463373; (Nematoda Life Stage, RT-PCR) PMID:11463373; 2 more
- med-2 (GATA-type domain-containing protein): (Nematoda Life Stage, RNA in situ) PMID:16979152
- mes-3 (Polycomb protein mes-3): (Nematoda Life Stage, immunohistochemistry) PMID:11729149
- mex-1 (C3H1-type domain-containing protein): (Nematoda Life Stage, RNA in situ) PMID:9043088
- mex-3 (Growth-regulating factor;K Homology domain-containing protein): (Nematoda Life Stage, immunohistochemistry) PMID:8861905; (Nematoda Life Stage, immunohistochemistry) PMID:9367437
- mrg-1 (Mortality factor related protein 1): (Nematoda Life Stage, immunohistochemistry) PMID:17215300
- nhr-2 (Nuclear hormone receptor family member nhr-2): (Nematoda Life Stage, immunohistochemistry) PMID:9133437
- oma-1 (CCCH-type zinc finger protein oma-1): (Nematoda Life Stage, in situ reporter) PMID:12781695
- ooc-5 (Torsin-like protein): (Nematoda Life Stage, immunohistochemistry) PMID:11714689
- pal-1 (Homeobox protein pal-1): (Nematoda Life Stage, RNA in situ) PMID:8861906; (Nematoda Life Stage, immunohistochemistry) PMID:8861906
- par-2 (RING-type domain-containing protein): (Nematoda Life Stage, immunohistochemistry) PMID:11807031
- par-3 (PDZ domain-containing protein;Partitioning defective protein 3): (Nematoda Life Stage, immunohistochemistry) PMID:11807031
- par-6 (Partitioning defective protein 6): (Nematoda Life Stage, immunohistochemistry) PMID:11807031; (Nematoda Life Stage, immunohistochemistry) PMID:9834192
- pes-10 (Patterned expression site protein 10): (Nematoda Life Stage, RNA in situ) PMID:8751441
- plp-1 (Transcriptional activator plp-1): (Nematoda Life Stage, immunohistochemistry) PMID:19084000
- pos-1 (RNA-binding protein pos-1): (Nematoda Life Stage, RNA in situ) PMID:9834181; (Nematoda Life Stage, immunohistochemistry) PMID:9834181
- scc-1 (Sister chromatid cohesion protein 1): (Nematoda Life Stage, immunohistochemistry) PMID:12808038
- skn-1 (BZIP domain-containing protein;Protein skinhead-1): (Nematoda Life Stage, immunohistochemistry) PMID:8348611
- sld-2 (Ribosome biogenesis protein NOP53): (Nematoda Life Stage, in situ reporter) PMID:33320862; (Nematoda Life Stage, immunohistochemistry) PMID:33320862
- spat-1 (Protein aurora borealis): (Nematoda Life Stage, immunohistochemistry) PMID:20823068
- spn-4 (RRM domain-containing protein): (Nematoda Life Stage, immunohistochemistry) PMID:12702662; (Nematoda Life Stage, RNA in situ) PMID:12702662
- sun-1 (Sun domain-containing protein 1): (Nematoda Life Stage, immunohistochemistry) PMID:15100407
- tres-1 (Treslin STD domain-containing protein): (Nematoda Life Stage, in situ reporter) PMID:33320862
- unc-59 (Septin): (Nematoda Life Stage, expression assay) PMID:32550451
- wago-4 (Argonaute protein wago-4): (Nematoda Life Stage, in situ reporter) PMID:29791857
- wrm-1 (Armadillo repeat-containing protein wrm-1): (Nematoda Life Stage, in situ reporter) PMID:16077004
